Disease: immunodeficiency 37
Species: Homo sapiens
Database: Rat Genome Database disease ontology annotations
Description: A combined T cell and B cell immunodeficiency characterized by hypogammaglobulinemia with profoundly reduced memory B cells and memory T cells and increased numbers of circulating naive lymphocytes that has material basis in homozygous or compound heterozygous mutation in the BCL10 gene on chromosome 1p22.3.
Identifier: DOID:0111939
Synonyms: IMD37
Parent terms: is a autosomal recessive disease; is a combined T cell and B cell immunodeficiency
Evidence codes: IAGP association of genotype and phenotype

Genes annotated directly (1):
- BCL10 (BCL10 immune signaling adaptor): IAGP from ClinVar; IAGP from OMIM; IAGP from ClinVar PMID:17576681; 4 more
